antibacterial innate immune response
Rattus norvegicus, Gene Ontology annotations

An defense response against a bacteria mediated through an innate immune response. An innate immune response is mediated by germline encoded components that directly recognize components of potential pathogens.

Identifier: GO:0140367
Parent terms: is a defense response to bacterium; is a innate immune response
Aspect: biological process
Evidence codes: IBA biological aspect of ancestor; IEA electronic annotation; ISO sequence orthology; ISS sequence or structural similarity

Genes annotated directly (2):
- Il33 (interleukin 33): involved in, IBA; ISO
- Romo1 (reactive oxygen species modulator 1): involved in, IEA

Genes annotated directly: involved in, IEA; ISO (5):
- Epx (eosinophil peroxidase)
- Nod2 (nucleotide-binding oligomerization domain containing 2)
- Sting1 (stimulator of interferon response cGAMP interactor 1)
- Tfeb (transcription factor EB)
- Tlr6 (toll-like receptor 6)

Genes annotated directly: involved in, ISO (8):
- Slc15a2 (solute carrier family 15 member 2)
- Ltf (lactotransferrin)
- Defb44 (defensin beta 44)
- Cxcl6 (C-X-C motif chemokine ligand 6)
- Defb14 (defensin beta 14)
- Mirlet7b (microRNA let-7b)
- Tlr2 (toll-like receptor 2)
- Nfkb1 (nuclear factor kappa B subunit 1)

Genes annotated directly: involved in, ISS; ISO (4):
- Marchf2 (membrane associated ring-CH-type finger 2)
- Mpeg1 (macrophage expressed 1)
- Rasgrp4 (RAS guanyl releasing protein 4)
- Umod (uromodulin)

Genes annotated directly: acts upstream of or within, ISO (4):
- Camp (cathelicidin antimicrobial peptide)
- Mbl1 (mannose binding lectin 1)
- Mbl2 (mannose binding lectin 2)
- Muc19 (mucin 19, oligomeric)

Shown not to apply (1):
- Mpeg1 : involved in, ISO
